Organism: Homo sapiens
Source: GeneSigDB
Tissue: Viral
Study organism: Human
Platform: Custom cDNA Array
Source paper: PMID 11573962, Table41

Genes (22):
IL15 IFNG IL16 LTA GAPDH IL6 ACTB TNF IL7 IL12B IL2 IL1B CXCL8 IL18 IL12A IL5 IL1A IL4 IL13 IL3 IL10 TXLNA

Signature: Viral_Sun01_27genes_Cytokine-Related
TABLE 4. Expression Profile of Cytokine-Related Genes in BC-2 Cells and Its Effect by MAP30 VLE  very low expression; LE  low expression; ME  moderate expression; HE  high expression
